Phenotype: Nail bed hemorrhage
Species: Homo sapiens
Database: Human Phenotype Ontology gene annotations
Description: Small areas of bleeding (hemorrhage) under the fingernail or toenail.
Identifier: HP:0030254
Synonyms: Nail bed haemorrhage
Parent terms: is a Abnormal nail morphology

Genes with this phenotype in their diseases (2):
- ANGPT1 (angiopoietin 1): angioedema, hereditary, 5 (OMIM:619361)
- MYOF (myoferlin): angioedema, hereditary, 7 (OMIM:619366)
